kidney development
Sus scrofa, Gene Ontology annotations

The process whose specific outcome is the progression of the kidney over time, from its formation to the mature structure. The kidney is an organ that filters the blood and/or excretes the end products of body metabolism in the form of urine.

Identifier: GO:0001822
Parent terms: is a animal organ development; part of renal system development
Child terms with annotated genes: metanephros development (42); mesonephros development (36); cell migration involved in kidney development (1); pronephros development (4); kidney morphogenesis (32); cell differentiation involved in kidney development (25); kidney vasculature development (12); nephron development (63); collecting duct development (5); juxtaglomerular apparatus development (1); kidney epithelium development (64); kidney mesenchyme development (10); cell proliferation involved in kidney development (7); renal capsule development (1); kidney smooth muscle tissue development (1)
Aspect: biological process
Evidence codes: IBA biological aspect of ancestor; IEA electronic annotation; ISS sequence or structural similarity

Genes annotated directly (6):
- ACE (angiotensin I converting enzyme): involved in, ISS; IEA
- AGTR1 (angiotensin II receptor type 1): involved in, IBA; IEA
- ARL3 (ADP ribosylation factor like GTPase 3): involved in, ISS
- BAG6 (BAG cochaperone 6): involved in, IEA; ISS
- HNF1B (HNF1 homeobox B): involved in, ISS
- SIX2 (SIX homeobox 2): involved in, IBA; IEA

Genes annotated directly: involved in, IEA (23):
- IFT25 (intraflagellar transport 25)
- WFS1 (wolframin ER transmembrane glycoprotein)
- BMP6 (bone morphogenetic protein 6)
- WT1 (WT1 transcription factor)
- EXOC5 (exocyst complex component 5)
- GATA3 (GATA binding protein 3)
- PKD1 (polycystin 1, transient receptor potential channel interacting)
- SLIT2 (slit guidance ligand 2)
- PCSK9 (proprotein convertase subtilisin/kexin type 9)
- ITGA8 (integrin subunit alpha 8)
- IFT54 (intraflagellar transport 54)
- CENPF (centromere protein F)
- PKD2 (polycystin 2, transient receptor potential cation channel)
- REN (renin)
- ZNG1 (Zn regulated GTPase metalloprotein activator 1)
- SULF1 (sulfatase 1)
- CUL3 (cullin 3)
- LRP4 (LDL receptor related protein 4)
- PROX1 (prospero homeobox 1)
- AGT (angiotensinogen)
- STRA6 (signaling receptor and transporter of retinol STRA6)
- NPHP3 (nephrocystin 3)
- SULF2 (sulfatase 2)

Genes annotated directly: involved in, IBA (4):
CEP290 GREB1L IFT88 INVS

Further genes annotated to more specific terms (88):
AQP1 AQP2 ARG2 BMP2 BMP7 CD24 CD34 CER1 COL4A3 COL4A4 CRLF1 CTSH DLL1 EDN1 EDNRA ENPEP FGF1 FGF10 FOXC1 FOXD1 FOXJ1 GDF6 GDNF GPC3 GREM1
HES1 HES5 HEYL HS3ST3A1 HS3ST3B1 ID3 IRX1 IRX2 IRX3 ITGA3 JAG1 KANK2 KIF26B KLF15 LGR4 LHX1 LOC106504268 LRRK2 MEF2C MYO1E NKX3-1 NOTCH1 NPHS1 NPHS2 NRP1
NUP107 NUP133 OSR1 OSR2 PAX2 PDGFRA PDGFRB PECAM1 PLCE1 POU3F3 PROM1 PTPRO RET ROBO2 SALL1 SEC61A1 SFRP1 SHH SIX4 SMAD2 SMAD4 SMAD5 SMAD6 SMAD7 SMO
SOX17 SOX4 SOX9 STAT1 TCF21 TFAP2B TGFB1 TMEM59L UMOD VANGL2 WNK4 WNT11 ZBTB16
